GO term: negative regulation of non-canonical inflammasome complex assembly
Species: Mus musculus
Database: Gene Ontology annotations
Description: Any process that stops, prevents or reduces the frequency, rate or extent of non-canonical inflammasome complex assembly.
Identifier: GO:0160076
Parent terms: is a negative regulation of protein-containing complex assembly; part of negative regulation of inflammasome-mediated signaling pathway
Regulates: negatively regulates non-canonical inflammasome complex assembly
Aspect: biological process
Evidence codes: IDA direct assay; IEA electronic annotation; ISO sequence orthology; ISS sequence or structural similarity

Genes annotated directly (2):
- Ogt (O-linked N-acetylglucosamine (GlcNAc) transferase (UDP-N-acetylglucosamine:polypeptide-N-acetylglucosaminyl transferase)): involved in, ISS; IEA; ISO
- Irgm2 (immunity-related GTPase family M member 2): involved in, IDA PMID:33124745; IDA PMID:33124769
